# CCA tRNA nucleotidyltransferase activity

Organism: Candida tropicalis MYA-3404
Source: Gene Ontology annotations
Aspect: molecular function
Evidence codes: IEA electronic annotation

Catalysis of the reaction: a tRNA precursor + ATP + 2 CTP = a tRNA with a 3' CCA end + 3 diphosphate.

Genes annotated directly (1):
- CTRG_00060 (tRNA adenylyltransferase): enables, IEA

Identifier: GO:0004810
Parent terms: is a cytidylyltransferase activity; is a catalytic activity, acting on a tRNA
